# ZKSCAN5 (zinc finger with KRAB and SCAN domains 5)

Organism: Homo sapiens
Source: ChEA3 tissue library, colon
Content: genes co-expressed with the factor in samples of this tissue

Co-expressed genes (300):
HOMER1, SRXN1, TYW1B, GCLC, KIF3A, SPAG9, RGS9BP, KLHL21, CGB8, AGTPBP1, FAM220A, CYSRT1, CAMSAP1, VGF, MATCAP2, OSGIN2, RABEP1, LYPD3, CTSV, AREG, H1-6, RDH8, USP17L4, SBNO1, USP17L1,
ALS2, PORCN, PIGH, SBSN, CLBA1, STEEP1, GPATCH11, RNF224, GATAD2A, ULBP1, USP9X, ZSCAN21, SNIP1, LRWD1, GGTA2P, CCDC87, KLHL40, SIRT1, SAR1A, LMBR1, RP11-1195F20.7, SOX8, DNAJC6, ODC1, ARC,
LAMC2, ARL13B, RMC1, GRHL1, ZNF286A, PHTF2, CXorf51A, FANCM, KLC3, SNRNP48, GAST, CASTOR2, SAMD15, TRAPPC6B, WDR47, ATP5MC1P1, ZNF277, BAIAP2, CEP97, CDC14B, HABP4, SDE2, ZNF184, USP37, TMPRSS9,
ZNF77, OSBPL8, ELOVL3, ANXA1, MAFA, ZNF473, DHX57, GPRIN1, RARS1, MARK3, PARD6B, TNFSF9, RAET1L, NKAPD1, CGB5, ZNF17, UBE3C, IL17C, TUBB3, WIPI2, RBBP5, MICU1, POLR2B, EIF2S1, RFC1,
MED20, PRPF4, TMEM41B, ADAM17, STYX, SAXO2, LRRC8E, PGPEP1L, GAPVD1, SENP2, TMEM270, PLEKHA8, TUBB2A, LRRC20, WDCP, MFN1, DIS3, NUP133, TTL, ULBP3, UBE4A, CBX8, PRDX1, SRP54, POR,
KIDINS220, NUP98, CAMK2N2, NPHP1, ZNF165, AK3P3, CEP128, CCDC126, MOAP1, GCC1, TCEA1P1, LAMA3, SUN1, WDR19, CBARP, SUPV3L1, NUP43, RP11-465B22.3, TRIM37, ZNF860, KIAA1143, RCOR1, CCNB3, ARMC1, TUBB2BP1,
FBXO33, TRIM4, EFCAB9, RBAK, ZNF878, LSG1, RNF20, SMU1, POLR3A, ACTBL2, DHX40, HOMER2P1, ELP1, PAFAH1B2, ADNP2, PITHD1, LRRC58, GOLGA8CP, AQR, TMTC3, SETD3, EIF5A2, ZNF670, MCM8, EXOC8,
TSNAX, KLF14, AMN1, SPTB, FBXO45, CEP78, KLHL7, IFRD1, ING1, SGPP1, RPLP0P2, SOCS7, NUP58, CENPI, RNGTT, TRIM23, ZNF12, LHB, CGB3, PMS2, MAP3K9, EBLN1, RBM27, SAMD8, CD164L2,
GATC, KPNA4, ACTR3B, FANCB, CCDC77, DDX50, TMED8, CYTH3, WDR5B, TYW1, RP11-114H24.2, SLC5A3, LIN54, TFAM, RPL3L, CDCA2, NOXRED1, SLC9A7, LRPPRC, ZNF555, RCBTB1, TCFL5, FYTTD1, ANKRD42, SGO2,
BAG4, RP11-863K10.4, CDK5, CNOT7, NFS1, GFM1, CPSF2, PCYOX1, ZSCAN5B, SGMS2, PALS2, PACC1, RLF, KIF14, CEP76, SPAST, SEMA4F, GTPBP10, PGM2L1, RADX, RPL36AP15, ALKBH5, C19orf81, SND1, CLU,
FGF22, SOAT1, GJA3, CPD, GAS2L3, ADPRHL1, CCNB1IP1, VMA21, KCNJ11, SHQ1, EML5, H2AZ2, HRNR, HEATR5A, ZNF204P, PPFIA1, SDC4, CKAP5, WDHD1, EFR3B, POLB, THAP5, GEMIN5, TBCCD1, ATP6V1A,
DNAH10, NKIRAS1, ZNF35, SLC25A30, AUNIP, FAM222A, NOC3L, HESX1, BAG5, CTR9, DDX19A, GSTCD, FAM234B, ASNS, ALKBH8, CTC-518B2.8, DHX8, CDH15, EXOC5, RP5-850E9.3, CCSAP, ACTG1, MEMO1P1, ZNF616, SP4
